Organism: Mus musculus
Source: Mouse Genome Informatics, Mammalian Phenotype annotations of single-gene genotypes

Genes whose perturbation gives this phenotype (6):
- Dyrk1a (dual-specificity tyrosine phosphorylation regulated kinase 1a): Dyrk1a<tm1Mla>/Dyrk1a<+> PMID:12192061
- En1 (engrailed 1): En1<tm2Alj>/En1<tm2Alj> PMID:17537797
- Lmx1b (LIM homeobox transcription factor 1 beta): Lmx1b<tm1Rjo>/Lmx1b<tm1Rjo> PMID:17166916
- Otx1 (orthodenticle homeobox 1): Otx1<tm2(otd)Asim>/Otx1<tm2(otd)Asim> PMID:9521907
- Pdzd8 (PDZ domain containing 8): Pdzd8<tm1b(EUCOMM)Wtsi>/Pdzd8<tm1b(EUCOMM)Wtsi> PMID:35227461
- Tal2 (T cell acute lymphocytic leukemia 2): Tal2<tm1Thr>/Tal2<tm1Thr> PMID:11071772

Phenotype: decreased superior colliculus size
decreased size of the paired superior eminence of the mesencephalic tectum
Identifier: MP:0002892
Synonyms: decreased anterior quadrigeminal body size; decreased corpora quadrigeminum posterius anterius size; decreased size of superior colliculus; reduced size of superior colliculus; reduced superior colliculus size
Parent terms: is a abnormal superior colliculus morphology
